tyrosinemia type III
Rattus norvegicus, Rat Genome Database disease ontology annotations

A tyrosinemia that has material basis in deficiency of 4-hydroxyphenylpyruvate dioxygenase disrupting the break down of tyrosine.

Identifier: DOID:0050727
Synonyms: 4 hydroxyphenol pyruvic acid oxidase deficiency disease; 4-hydroxyphenylpyruvate dioxygenase deficiencies; 4-hydroxyphenylpyruvate dioxygenase deficiency; 4 hydroxyphenylpyruvate dioxygenase deficiency disease; 4-hydroxyphenylpyruvic acid oxidase deficiency; hereditary tyrosinemia, type III
Parent terms: is a tyrosinemia
Evidence codes: ISO sequence orthology; ISS sequence or structural similarity

Genes annotated directly (1):
- Hpd (4-hydroxyphenylpyruvate dioxygenase): ISO from OMIM; ISO from ClinVar PMID:10942115; ISS from MouseDO
